microRNA set: SCOC
Species: Homo sapiens
Database: miEAA, NPInter mature

microRNAs (166):
hsa-miR-655-3p, hsa-miR-1305, hsa-miR-3149, hsa-miR-323b-3p, hsa-miR-1225-3p, hsa-miR-664a-3p, hsa-miR-612, hsa-miR-146b-3p, hsa-miR-323a-3p, hsa-miR-1323, hsa-miR-1179, hsa-miR-181a-3p, hsa-miR-4429, hsa-miR-145-3p, hsa-miR-4291, hsa-miR-3152-3p, hsa-miR-4326, hsa-miR-586, hsa-miR-2116-3p, hsa-miR-340-3p, hsa-miR-33a-3p, hsa-miR-433-3p, hsa-miR-1976, hsa-miR-876-3p, hsa-miR-654-3p,
hsa-miR-7-2-3p, hsa-miR-18b-3p, hsa-miR-133b, hsa-miR-302d-3p, hsa-miR-1283, hsa-miR-3179, hsa-miR-603, hsa-miR-376a-3p, hsa-miR-659-3p, hsa-miR-138-2-3p, hsa-miR-302b-3p, hsa-miR-548m, hsa-miR-15a-3p, hsa-miR-4272, hsa-miR-5590-3p, hsa-miR-452-3p, hsa-miR-26a-2-3p, hsa-miR-670-3p, hsa-miR-424-3p, hsa-miR-298, hsa-miR-205-3p, hsa-miR-200a-3p, hsa-miR-548l, hsa-miR-146a-3p, hsa-miR-767-3p,
hsa-miR-548d-3p, hsa-miR-552-3p, hsa-miR-543, hsa-miR-141-3p, hsa-miR-26a-1-3p, hsa-miR-320b, hsa-miR-100-3p, hsa-miR-3065-3p, hsa-miR-500a-3p, hsa-miR-561-3p, hsa-miR-660-5p, hsa-miR-425-3p, hsa-miR-410-3p, hsa-miR-133a-3p, hsa-miR-374b-3p, hsa-miR-514a-3p, hsa-miR-3168, hsa-miR-4311, hsa-miR-922, hsa-miR-3147, hsa-miR-30d-3p, hsa-miR-2114-3p, hsa-miR-16-1-3p, hsa-miR-377-3p, hsa-miR-320d,
hsa-miR-200b-3p, hsa-miR-1285-3p, hsa-miR-222-3p, hsa-miR-103a-2-5p, hsa-miR-1252-5p, hsa-miR-9-3p, hsa-miR-421, hsa-miR-557, hsa-miR-635, hsa-miR-494-3p, hsa-miR-142-3p, hsa-miR-4676-3p, hsa-miR-885-3p, hsa-miR-6838-5p, hsa-miR-466, hsa-miR-221-3p, hsa-miR-507, hsa-miR-1238-3p, hsa-miR-3133, hsa-miR-505-3p, hsa-miR-888-3p, hsa-miR-4262, hsa-miR-450a-5p, hsa-miR-107, hsa-miR-4328,
hsa-miR-373-3p, hsa-miR-593-3p, hsa-miR-491-3p, hsa-miR-1253, hsa-miR-181b-5p, hsa-miR-4282, hsa-miR-34a-3p, hsa-miR-374a-3p, hsa-miR-3138, hsa-miR-3128, hsa-miR-15b-3p, hsa-miR-761, hsa-miR-545-3p, hsa-miR-302c-3p, hsa-miR-514b-3p, hsa-miR-657, hsa-miR-643, hsa-miR-934, hsa-miR-4329, hsa-miR-3190-5p, hsa-miR-371a-3p, hsa-miR-93-3p, hsa-miR-337-3p, hsa-miR-369-3p, hsa-miR-624-3p,
hsa-miR-944, hsa-miR-181c-3p, hsa-miR-383-5p, hsa-miR-550a-3p, hsa-miR-144-3p, hsa-miR-320c, hsa-miR-578, hsa-miR-21-3p, hsa-miR-30e-3p, hsa-miR-3202, hsa-miR-106a-3p, hsa-miR-3154, hsa-miR-497-3p, hsa-miR-30a-3p, hsa-miR-200c-3p, hsa-miR-1264, hsa-miR-449b-3p, hsa-miR-576-3p, hsa-miR-126-3p, hsa-miR-186-3p, hsa-miR-542-3p, hsa-miR-302a-3p, hsa-miR-18a-3p, hsa-miR-892c-3p, hsa-miR-320a-3p,
hsa-miR-587, hsa-miR-1825, hsa-miR-376b-3p, hsa-miR-195-3p, hsa-miR-551b-3p, hsa-miR-181d-5p, hsa-miR-335-3p, hsa-miR-4330, hsa-miR-374c-5p, hsa-miR-568, hsa-miR-1281, hsa-miR-616-3p, hsa-miR-7-1-3p, hsa-miR-370-3p, hsa-miR-214-3p, hsa-miR-513b-5p
